microRNA set: DNA replication preinitiation complex (GO:0031261)
Species: Homo sapiens
Database: miEAA, GO Annotations indirect mature

microRNAs (3):
- hsa-miR-455-3p
- hsa-miR-575
- hsa-miR-1-3p
